GO term: prominosome
Species: Mus musculus
Database: Gene Ontology annotations
Description: An extracellular membrane-bounded vesicle that contains prominin proteins (in mouse Prom1/CD33 or Prom2) and are found in body fluids including ventricular fluid, saliva, urine and seminal fluid. In the ventricular fluid of the developing mouse brain two major classes of these particles have been observed (P2 particles of 500-1000 nm and P4 particles of 50-80 nm) which likely originate from microvilli, primary cilia and/or the midbody of neuroepithelial cells. The physiological role is not known.
Identifier: GO:0071914
Synonyms: prominin-containing extracellular membrane vesicle
Parent terms: is a extracellular vesicle
Aspect: cellular component
Evidence codes: IBA biological aspect of ancestor; IDA direct assay; ISO sequence orthology

Genes annotated directly (2):
- Prom1 (prominin 1): is active in, IBA | located in, IDA PMID:15976444; IDA PMID:17109118; IDA PMID:17283184
- Prom2 (prominin 2): is active in, IBA | located in, IDA PMID:17109118; ISO
